Organism: Gallus gallus
Source: Gene Ontology annotations
Aspect: cellular component
Evidence codes: IEA electronic annotation

Genes annotated directly: located in, IEA (19):
ADCY8, AP1G1, AP1M1, AP3B1, AP3B2, ATP6AP2, ATP6V0A1, ATP6V0B, ATP6V0C, ATP6V1B2, ATP6V1D, ATP6V1H, CEMIP, DBNL, DENND1A, MYO6, NECAP1, NECAP2, REEP6

Further genes annotated to more specific terms (25):
- AFTPH (aftiphilin)
- AP1B1 (adaptor related protein complex 1 beta 1 subunit)
- AP1S2 (adaptor related protein complex 1 sigma 2 subunit)
- AP1S3 (adaptor related protein complex 1 sigma 3 subunit)
- AP2A2 (adaptor related protein complex 2 alpha 2 subunit)
- AP2B1 (adaptor related protein complex 2 beta 1 subunit)
- AP2M1 (adaptor related protein complex 2 mu 1 subunit)
- AP2S1 (adaptor related protein complex 2 sigma 1 subunit)
- AP4B1 (adaptor related protein complex 4 beta 1 subunit)
- CLBA1 (clathrin binding box of aftiphilin containing 1)
- CLINT1 (clathrin interactor 1)
- CLTA (clathrin light chain A)
- CLTB (clathrin light chain B)
- CLTC (clathrin heavy chain)
- CLTCL1 (clathrin, heavy chain-like 1)
- EPN2 (epsin 2)
- EPS15 (epidermal growth factor receptor pathway substrate 15)
- LOC107050649 (AP-1 complex subunit sigma-1A-like)
- RASSF9 (Ras association domain family member 9)
- SLC18A3 (solute carrier family 18 member A3)
- STON1 (stonin 1)
- STON2 (stonin 2)
- SYNRG (synergin gamma)
- TBC1D5 (TBC1 domain family member 5)
- TYRP1 (tyrosinase related protein 1)

GO term: clathrin-coated vesicle membrane
The lipid bilayer surrounding a clathrin-coated vesicle.
Identifier: GO:0030665
Parent terms: is a coated vesicle membrane; part of clathrin-coated vesicle
Child terms with annotated genes: trans-Golgi network transport vesicle membrane (17); clathrin vesicle coat (25); clathrin-coated endocytic vesicle membrane (10)
